# myeloma

Organism: Homo sapiens
Source: Harmonizome dataset DISEASES Text-mining Gene-Disease Association Evidence Scores
Set type: disease
Association: gene-disease associations from automated text-mining of biomedical literature
Measurement: association by text-mining

A bone marrow cancer that affects plasma cells in which abnormal plasma cells multiply uncontrollably in the bone marrow and occasionally in other parts of the body. (Human Disease Ontology, DOID_0070004)

Genes (1031):
JAK2, CD79A, CD34, B2M, IL6, THPO, CD38, MPL, FGFR3, CD19, NCAM1, SDC1, MAEA, STAT3, JAK1, ALB, CCND1, CSF2, TNFRSF11B, IFNA1, IL6R, DKK1, CRBN, ALPP, ALPG,
ALPL, CSF3, IRF4, IGLV7-43, BCL2L1, TP53, CD177, AKT1, CRP, MAF, TET2, ITGA5, MAFB, TNFSF11, IFNA2, CDKN2A, CASP3, HRAS, ANXA5, HSP90AA1, BCR, XBP1, CCL3, ITGB3, CKS1B,
CD4, TNFSF10, CD40, IGF1, ASXL1, EPO, CD33, CXCL12, FN1, CALR, MAGEC1, VAPA, CCND2, CTRL, VWF, RARS1, BCL2L11, TGFB1, VEGFA, IL3, MTOR, ITGA4, CASP8, NSD2, PF4,
HDAC9, FGF2, CASP9, INA, TNF, ACP3, F8, PPBP, BGLAP, CD44, IL1B, BAX, LYZ, IL2, BIRC5, BST2, XIAP, PTH, TNFSF13B, ICAM1, ABCB1, AGO2, PARP1, CD5, IGF1R,
EZH2, SERPINC1, SLAMF7, KLRK1, SPA17, PDGFRB, CCND3, PSMB5, ABL1, JUN, PIGA, CD27, NFKBIA, HLA-G, BCL2, PTHLH, MPO, FLT3, F3, CD40LG, PAX5, CD9, BIRC2, USHBP1, F2,
HLA-A, HLA-C, MUC1, RB1, CD22, ITGA2B, FTL, FTH1, IGHV1-2, TENT5C, TFRC, HDAC4, DIABLO, FIP1L1, SLC3A2, SMUG1, EPOR, NRAS, FXYD5, ITGAM, PRDM1, IKZF1, PIM2, FCER2, HPSE,
BCL6, TF, ZNF77, MYC, FGFR1, CXCR4, VCAM1, CDK9, KRAS, CXCL9, CDR1, TYK2, SH2B3, IL11, CD80, MYEOV, ITGAL, NOTCH1, CCR1, NFE2, CD7, PDGFRA, FUT4, PGRMC1, IL4,
CD86, SRC, ADAMTS2, MAGEA3, OAF, JAG2, IDH1, EIF4EBP1, ERN1, THY1, IL1A, RPS6KB1, TRO, HMMR, PTPN11, PROS1, ZBTB25, CDR2, SRSF2, MMP9, GRB2, POLR1G, OSM, BIRC3, FASLG,
BCL9, SELP, SPP1, HLA-B, DAZAP2, SAMSN1, STAT1, PRF1, F5, CCR7, LONP1, CCR4, BTK, FRZB, TRAF3, IGHV3-30, USP14, JAK3, SRGN, CD79B, CD68, EIF2AK3, B3GAT1, HP, PTPN6,
MYO1G, HDAC6, HPR, CDKN2C, PAX2, GP1BA, VPS45, SP7, NAAA, FEN1, HSPA4, ANG, DNMT3A, LTA, PRAME, SFRP2, CALCA, NFKB1, IDH2, MCL1, FLT1, UCHL5, AURKA, ATF4, NBPF10,
ZHX2, H3-7, FBXL20, HAMP, PSMA5, H3-3B, H3-3A, CDKN1A, CD226, LYN, NR3C1, ITGB7, SOST, SOCS3, NFKB2, CD8B, ABCG2, MAPK3, HBA1, WWOX, CYLC2, RUNX1, BIK, IL2RA, MAP3K20,
HBA2, IGHV5-51, MMP2, TTR, CD52, ZDHHC9, DEPTOR, CD200, IFNLR1, CD74, UMOD, GPRC5D, WNT3A, GNGT1, RNF167, MET, A2M, FGF1, BMP2, ANGPT2, PTPN12, CD24, PTPRC, FOS, KDR,
IKZF3, THBD, PPEF1, PTPRD, LPO, ABCC3, LCK, MDM2, MAPK8, PCNA, CD58, PSMC1, FCGR1A, RUNX2, MGP, CD37, XAF1, TACC1, TNFRSF17, CDKN1B, CD81, CA13, RELA, ELN, FOXP3,
CDK4, APAF1, CDC25A, CDK6, ITPRIP, ANGPT1, PTEN, NBPF8, AIFM1, TPT1, NOP2, H2AX, PSMA7, RPS14, SETBP1, GDF15, TRAF6, IGHV4-39, SETD2, ETV6, NFATC1, DIS3, BDNF, CD36, TOGARAM1,
C1orf35, FASTKD4, DTX4, LSM2, TACC3, MICA, PGK1, CHEK1, PSMB7, SH2D1A, CCDC110, CTAG2, CD47, SSX1, MAG, PIDD1, PLAU, TNFRSF10B, GBA1, CILK1, CD46, PLG, AURKB, PTGS2, PIAS3,
MAGEA1, CD59, TBX1, IGH, SLC5A7, MTHFR, NOG, FKBP5, IBSP, CSN1S1, G6PD, SAA1, TNFRSF11A, CCNB1, CHST9, KANK1, UBE3C, WT1, HOXB7, ITGA2, IL16, NRG3, ZKSCAN3, PRKN, SFRP1,
CYP2C19, SOCS2, ENDOG, DAP, GLIPR1L2, JARID2, MUM1, DDIT3, IGHV3-9, IKBKB, TSPO, AICDA, SEMG1, GPAT2, CD83, HMGA2, POLA1, LAMP1, CYGB, ABCB6, IL7, GGT1, GPATCH4, PDCD5, FKBP4,
CD70, RAP1A, EIF2S1, MYD88, FDPS, CSF1R, HIF1A, DNMT3B, FAIM, BNIP3, SCARB2, COL1A2, ADA, IRF1, SSX4, SSX4B, GZMB, RESF1, HS2ST1, RAD51, KITLG, DNTT, CD69, CBL, CD1D,
TLR1, MBOAT2, RAB8A, SLC5A5, HAS1, RAB8B, TNFRSF13C, SF3B1, ADCYAP1, LGALS3, RFC1, FCER1A, PSORS1C2, CCPG1, IL1RN, CTLA4, BCL10, SLC7A8, NOL3, ALK, CASP10, CUBN, INTS3, ANXA2, U2AF1,
TNFRSF1A, RNASEH2A, PTK2B, LRP5, PTPN3, FAM53B, TNFRSF13B, MED31, HDAC1, GARRE1, XPO1, CASP4, DLL1, MSH6, PPP1R16B, BRD4, CDK1, ORC4, BAGE2, TYRO3, COL18A1, TTI1, CNTN6, SCARB1, CISH,
SLC22A16, CCL2, OAT, PNMA2, SSX5, TOP1, CHL1, TELO2, CDK2, RELB, CD63, IGHV4-34, VAV1, SMIM3, DAPK1, CXCL8, TRIM37, SH3D19, CDAN1, UBA1, C1QBP, TACC2, BMP6, EVPL, RHD,
GOT2, HBEGF, DDB1, AKAP4, WDHD1, HOXA9, ASF1B, CYP2C8, IVNS1ABP, IL10, AR, DNAJC17, ACVR2A, ATF3, SLC14A2, GLIPR1L1, USP47, SYK, NT5E, ATP8B4, CLCF1, NBEA, SPACA3, GOT1, GATA1,
ZNF292, CAT, ORAI3, HNRNPA1, TMED5, FBXO9, CST3, DYNC1I1, MAPKAPK2, LDHA, MTF2, CXCL10, MS4A1, CD28, ATF6, CCR5, WDR43, OSTC, CTSK, BRD2, SP1, BMI1, MAPK9, ZMAT4, PROM1,
PIM1, AHSG, RAG2, CDC26, TEX14, TMEM11, SELPLG, NCR1, ENG, KRT84, JAG1, TRAP1, CDKN2B, CCR2, PLK1, BCL7C, IL15, CSF3R, GPR26, YY1, SEBOX, MCAM, UBE2H, NSD3, PSG9,
FOXP1, HSP90B1, SULF2, PLD5, GATA2, ANKHD1, VIL1, TNFSF8, LAT, SKP1, ATM, ULK4, ART4, SOCS1, BAG2, TRAF1, TLR9, HOXD9, INS, HSPA5, CUL4A, CSGALNACT1, P2RX7, COL21A1, IFNW1,
CAMLG, MIR21, CDC37, PBK, CXCR3, F2R, DAPK2, FBXL5, BACH2, ASRGL1, GUSB, ANAPC11, EZH1, DIS3L, TRIM13, IL17A, CARS1, AFP, YBX1, MKI67, SOX30, IFNA7, FCGR2A, NUF2, AKAP17A,
TNFRSF10A, CKAP5, SERPINF2, MICB, MAP1LC3B, PREB, TLR10, KLRC2, SUZ12, BLNK, EGR1, IFNB1, RENBP, TIMP1, HEXIM1, DTX3, ESR1, MLLT3, TYMP, SKP2, TG, NOTCH2, GYPC, CALM1, STAT5B,
CD55, NOTCH2NLA, PPARG, PKLR, RNF6, ANXA2R, EBF1, SLAMF1, CT45A1, GARS1, NFAT5, TNFRSF1B, ZNF577, CSGALNACT2, TOP1MT, ING1, IGHG4, ZFAND2A, RARA, MAPK14, TIMP2, PVR, FGFR2, BTBD2, WARS1,
DNAJB4, MEGF9, PLAT, CYLD, SERPINE1, DKK3, CAPRIN2, GPSM1, PPT1, WSB2, PIK3CD, GAB2, ZMYM2, PTN, DLEU2L, RHCE, VPREB3, FGFR4, PPIG, LGALS7, USE1, RABGGTA, ANP32E, CACNA2D4, EIF4E,
PRIMA1, VCY, VCY1B, WNT4, GBP3, MATN1, CCN1, IL25, SLC2A11, CASP2, RETREG1, ICAM3, SLC19A1, DNAJA1, ZBTB20, HDAC2, HGF, JUND, MAP3K8, IGLV3-10, CEACAM8, SERPINA6, SESN2, NUAK1, EXT1,
APCS, DLX5, NRG2, MVP, XKR4, GPX8, TUG1, CFLAR, DNMT1, MAGEA4, HYAL3, CDH1, PRKAR2A, CD82, RHOD, REL, AKAP11, HMGB3, BECN1, PPP1R15A, ODC1, SCLT1, WIF1, ENO2, IMPA1,
TBXA2R, RPN1, CARD6, TIE1, OPRK1, PIN4, DEFA4, PGM1, SFRP5, CALM3, CALM2, MIR190A, STIL, PSTPIP2, CD200R1, ZFPM1, SFRP4, SSBP2, SPAG9, KHDRBS3, NANS, NFIB, IGHA1, CRADD, GAS2,
TFG, CYP51A1, FDFT1, ALAS2, GET1, CCDC88C, HAUS3, RNF19B, NTRK1, PACRG, CD164, CRKL, NF1, ITGAE, BMP10, DLEC1, CCNT1, SULT2B1, PORCN, NAT8, DYRK1A, CARD17P, CDK13, SUMO3, SUMO2,
LHX2, SPN, CEACAM6, SMC3, EMC10, PAF1, VCAN, RASA3, CFP, AKT2, PJA1, RXRB, TCN1, LGALS12, ARID4B, DCT, MREG, OLFM4, RUBCNL, ORAI2, SGMS2, HBG2, CSRP2, PIK3R2, YARS1,
PKM, ENOSF1, ALAS1, CSF2RA, UROS, ZC3H13, CEP43, FGF12, HLA-DPA1, JADE1, MYSM1, RDH11, MASTL, SERINC5, BCAM, HSD17B12, FANCL, SLC14A1, MACROD2, NFATC4, LOX, ZNF165, NIN, RABEP1, PTGS1,
LILRB2, HYDIN, NUP98, SMAD4, GBP2, IRAK2, CNTLN, BACH1, NPM1, SCRIB, PDGFA, CDH13, HOXB6, LRBA, FLCN, TAC4, MIR145, EFNA5, IGLV2-8, MAFG, ACHE, ABCG4, NDUFS7, SLCO2A1, FAT4,
STIM2, FGR, HDC, PCM1, MAFF, PDGFB, S100A10, IDS, GFI1B, CFH, HOXB8, XCL2, CRABP2, PAWR, ZNF287, ST3GAL6, HOXB5, GPS2, NGFR, ITGB5, GSTT4, GSTT1, AP3D1, TUBA1A, SLC7A5,
SCNN1G, ARID4A, HOXB3, SCARA3, KREMEN2, TNK2, SYNCRIP, ATG13, SPTA1, INHBE, MKNK1, COPS3, TGFBR2, ATP6V0A2, HGFAC, GIT2, CDC25C, IPO4, FPR1, BUD23, DAAM1, CIITA, DDX43, SOD2, RCBTB2,
MIRLET7E, CDC20, STX16, ITPA, BTBD3, EGLN1, PSMB2, IARS1, CHST8, PCDH10, PPP1R13L, DEK, TIGAR, TRAF5, CMAS, TAGAP, PNPLA6, CDK5R2, MGAT3, DSCR8, XRCC6, BAG3, CSF1, SIRT1, EP300,
APPL1, HAGH, TUBG1, DDX5, KLHL20, ING4, IFI27, INSIG1, PHYH, STAT5A, CMTM5, MIR223, SEC61A1, S1PR1, TSC22D3, BAP1, PSME4, NCAPG, FMN2, ITGB1, IL6ST, LIN7A, SEZ6L, ABCB7, COX5A,
MPIG6B, PSME2, RET, CDK19, ETHE1, PSMB3, FAS, WWTR1, KIF21B, LIN9, CLEC11A, FUT8, BMP8B, BMPR1B, FCRL5, FGF7, LDHC, SEPTIN8, NSMCE2, PXN, ADAMTS9, CXCL5, BLOC1S2, NCR2, NPRL3,
COASY, SHOC2, DLK1, INTS11, CD247, HK2
